Organism: Homo sapiens
Source: DisGeNET, all sources
Class: Neoplastic Process

Score 0.1 to 0.3 (2):
CDKN2A, TP53

Score below 0.1, mostly text-mined (369):
EGFR, PIK3CA, VEGFA, ERBB2, HLA-DRB1, PIK3CB, PIK3CD, PIK3CG, AKT1, SMUG1, PDXP, H3P10, CCND1, CTNNB1, GSTM1, MYC, NME1, SOX2, TP63, RASSF1, RBM45, HIF1A, HLA-A, HLA-DQB1, IL6,
KRAS, RPE65, ST6GAL1, TGFB1, UVRAG, VIM, OSMR, PDPN, CKAP4, BSG, C1QBP, CISH, NQO1, ERCC2, ESR1, FHIT, GABPA, GSTT1, HGF, ITGB1, KIT, KRT19, LGALS1, MCM5, MDM2,
MMP9, NFE2L2, MAPK1, PTEN, ST3GAL4, AURKA, TLR1, TLR4, TP73, TWIST1, CXCL14, KEAP1, TSHZ1, ACKR3, RTN4, PPP1R2C, ARHGAP24, SLC52A3, MIR143, MIR21, MIR221, NAT2, ACTB, ADA, ADAR,
ADM, AFP, AGA, AKT2, ALDH1A1, ANGPT1, ANGPT2, ANXA5, ANXA6, APC, BIRC2, APOE, FAS, BCL2, BCL2L2, BDNF, KLF5, VPS51, CA2, CA9, SLC25A20, CALR, CANX, CASP3, CASP8,
SERPINH1, CD247, CD28, CD44, CDC6, CDH1, CDK6, CDKN1B, CDKN3, CEBPA, CKB, CLCN3, COX8A, CPOX, CRK, MAPK14, CSF2RB, CTLA4, CTSD, CYBB, DAPK1, DDC, DMBT1, DNM2, DNMT1,
DUT, EPHX2, EPO, EPOR, ERBB3, ERBB4, ERCC1, ERCC4, EZH2, F3, FABP4, FBN1, FGF7, FGFR2, FOXM1, FLT1, FOLH1, FOLR1, GATA6, GRB10, CXCL1, PDIA3, HLA-B, HLA-DPB1, HLA-DQA1,
HLA-G, HMGB1, HMGB2, HRAS, HSPA4, HSPA8, IFI27, IFNA17, IFNG, IGF1, IGFBP6, IL1A, IL4R, CXCL8, IL10, IL10RA, IL12B, IL12RB2, IL17A, IL18, INHA, ITPR3, JUN, KRT5, KRT7,
KRT8, KRT13, KRT14, KRT17, EPCAM, SMAD4, MAL, MET, MKI67, MLH1, MMP2, MPO, MSN, MUTYH, NCF2, NCK1, NFKB1, NNMT, OGG1, OGN, OPRD1, P2RX7, PCNA, PGR, POU5F1,
PRKCD, MAPK3, PSMB8, PSMB9, PSMD9, PTCH1, PTHLH, PTK6, PVT1, RAB2A, RAD51, RARB, RBL1, ROCK1, S100A9, S100A11, S100B, CXCL12, SELE, ST3GAL1, ST3GAL3, SIM2, SLC1A5, SLC2A1, HLTF,
SNAI1, SOS2, SP1, SPP1, SSRP1, STAT1, STAT3, TAP1, TAFAZZIN, TBX2, TCF3, ZEB1, TMBIM6, TERT, THBS1, THBS2, TIMP3, TLR2, TLR3, TM7SF2, TNF, TPM3, TYMS, YY1, ZIC1,
PAX8, MALL, AIMP2, PSCA, MIA, NCOA3, IFITM1, BECN1, SRSF9, TNFRSF11A, IL18R1, CFLAR, RPS6KA4, CLDN1, USP8, PIWIL1, KLF4, CD163, COX5A, GRAP2, RASSF2, MFN2, SRA1, PDCD6, KIF20A,
EBI3, MSLN, NET1, CIB1, ZNRD2, AHSA1, CDC42EP3, CTCF, CD226, DCTN6, ZNF268, HPSE, WIF1, VASH1, EPB41L3, SASH1, SYNE1, SIRT3, RNF19A, POLDIP2, AATF, CD274, UHRF1, ICOS, DNMT3L,
TMED7, TLR7, WT1-AS, ATRAID, REV1, KLF13, RBMX2, NLK, ERAP1, DUOX1, RIPK4, TLR9, UGT1A1, TRIT1, GOLPH3L, AGK, EXOC1, DIABLO, TCIM, CHPT1, DANCR, MIB1, NCOA5, DEPTOR, FTO,
HAND2-AS1, NANOG, DHDDS, ITPKC, KCNH6, DPY30, DCLK3, MTDH, CTHRC1, RMI2, ANIB1, CHCHD1, CD109, OR2AG1, DNAJB7, ZNF385B, DDX53, TINCR, LINC01193, TICAM2, MIRLET7I, MIR122, MIR181A2, MIR205, MIR206,
MIR29A, MIR30D, MIR31, MIR99A, MIR373, MIR375, MIR362, MIR499A, MIR542, MIR642A, TMED7-TICAM2, MIR378C, MAGI2-AS3, BCL2L2-PABPN1, CCAT2, LINC01507, SLC44A3-AS1, LNCNEF, H3P23

Disease: Cervical Squamous Cell Carcinoma
UMLS: C0279671
